Gene list: MP_ABNORMAL_LONG_BONE_METAPHYSIS_MORPHOLOGY
Species: Mus musculus
Database: MSigDB 2026.2.Mm, Mammalian Phenotype Ontology
Description: any structural anomaly of the conical section of bone between the epiphysis and diaphysis of the long bones; this section grows during childhood and juvenile stages and is completely ossified in adults
Exact source: MP:0000133

Members (40):
Hspg2, Ptprc, Thra, Galc, Lrrk1, Recql4, Alpl, Sfrp4, Spp1, Ltbp3, Inpp5d, Itgb2, Snx10, Phex, Tcirg1, Tnfrsf11a, Dmp1, Antxr1, Tnfsf11, Sumf1, Mitf, Bgn, Fos, Traf6, Slc39a13,
Pthlh, Col11a1, Fgf23, Prkar1a, Gja1, Cav1, Hapln1, Acp5, Smpd3, Col2a1, Cyp27b1, Slc37a4, Fgfr3, Vdr, Hcst
